# tRNA methyltransferase activator activity

Organism: Arabidopsis thaliana
Source: Gene Ontology annotations
Aspect: molecular function
Evidence codes: IBA biological aspect of ancestor

Binds to and increases the activity of a methyltransferase.

Genes annotated directly (2):
- AT1G22270 (Trm112p-like protein): enables, IBA
- AT1G78190 (Trm112p-like protein): enables, IBA

Identifier: GO:0141106
Parent terms: is a enzyme activator activity; is a methyltransferase regulator activity
